# endocardial cushion formation (GO:0003272)

Organism: Danio rerio
Source: FishEnrichr library GO Biological Process GeneRIF Predicted zscore
Set type: genes predicted for the term from their co-expression with genes already linked to it

Genes (99):
- ackr3b (atypical chemokine receptor 3b)
- adgra2 (adhesion G protein-coupled receptor A2)
- ajuba (ajuba LIM protein)
- akt2 (AKT serine/threonine kinase 2)
- alcama (activated leukocyte cell adhesion molecule a)
- amotl2a (angiomotin like 2a)
- ascl1a (achaete-scute family bHLH transcription factor 1a)
- boc (BOC cell adhesion associated, oncogene regulated)
- cav1 (caveolin 1)
- cav3 (caveolin 3)
- cdh2 (cadherin 2, type 1, N-cadherin (neuronal))
- cdkn1ca (cyclin dependent kinase inhibitor 1Ca)
- cdon (cell adhesion associated, oncogene regulated)
- cemip2 (cell migration inducing hyaluronidase 2)
- chrnd (cholinergic receptor nicotinic delta subunit)
- col12a1a (collagen, type XII, alpha 1a)
- col18a1a (collagen type XVIII alpha 1 chain a)
- col1a1a (collagen, type I, alpha 1a)
- col1a1b (collagen, type I, alpha 1b)
- col2a1b (collagen, type II, alpha 1b)
- col4a5 (collagen type IV alpha 5 chain)
- col4a6 (collagen, type IV, alpha 6)
- crabp2a (cellular retinoic acid binding protein 2, a)
- creb3l2 (cAMP responsive element binding protein 3 like 2)
- dla (deltaA)
- dld (deltaD)
- dtnba (dystrobrevin, beta a)
- dusp6 (dual specificity phosphatase 6)
- epha4a (eph receptor A4a)
- ephb4a (eph receptor B4a)
- ephb4b (eph receptor B4b)
- fgfr2 (fibroblast growth factor receptor 2)
- foxc1a (forkhead box C1a)
- foxc1b (forkhead box C1b)
- fras1 (Fraser extracellular matrix complex subunit 1)
- frem1b (Fras1 related extracellular matrix 1b)
- frem3 (Fras1 related extracellular matrix 3)
- fzd2 (frizzled class receptor 2)
- fzd7a (frizzled class receptor 7a)
- gas6 (growth arrest specific 6)
- gata5 (GATA binding protein 5)
- gli1 (GLI family zinc finger 1)
- gli2a (GLI family zinc finger 2a)
- gli2b (GLI family zinc finger 2b)
- gpc4 (glypican 4)
- hapln1a (hyaluronan and proteoglycan link protein 1a)
- hmcn2 (hemicentin 2)
- hoxd4a (homeobox D4a)
- igf2bp1 (insulin like growth factor 2 mRNA binding protein 1)
- inppl1a (inositol polyphosphate phosphatase like 1a)
- ism1 (isthmin 1)
- jam3b (junctional adhesion molecule 3b)
- krt8 (keratin 8)
- lama1 (laminin subunit alpha 1)
- lamb1a (laminin subunit beta 1a)
- ldb3a (LIM domain binding 3a)
- lum (lumican)
- mdka (midkine a)
- meis1b (Meis homeobox 1 b)
- meis3 (myeloid ecotropic viral integration site 3)
- mmp14a (matrix metallopeptidase 14a (membrane-inserted))
- mmp14b (matrix metallopeptidase 14b (membrane-inserted))
- mmp15b (matrix metallopeptidase 15b)
- mmp2 (matrix metallopeptidase 2)
- myh10 (myosin, heavy chain 10, non-muscle)
- naca (nascent polypeptide associated complex subunit alpha)
- net1 (neuroepithelial cell transforming 1)
- neurog1 (neurogenin 1)
- notch3 (notch receptor 3)
- pard6gb (par-6 family cell polarity regulator gamma b)
- pdgfra (platelet-derived growth factor receptor, alpha polypeptide)
- plod1a (procollagen-lysine, 2-oxoglutarate 5-dioxygenase 1a)
- quob (quattro b)
- rock2a (rho-associated, coiled-coil containing protein kinase 2a)
- rpl22 (ribosomal protein L22)
- rpl36 (ribosomal protein L36)
- sec31a (SEC31 homolog A, COPII coat complex component)
- serpinh1b (serpin peptidase inhibitor, clade H (heat shock protein 47), member 1b)
- slit3 (slit homolog 3 (Drosophila))
- smad1 (SMAD family member 1)
- smo (smoothened, frizzled class receptor)
- smyd1b (SET and MYND domain containing 1b)
- smyhc1 (slow myosin heavy chain 1)
- sox11a (SRY-box transcription factor 11a)
- sox9a (SRY-box transcription factor 9a)
- sulf1 (sulfatase 1)
- tfap2a (transcription factor AP-2 alpha)
- tgfb3 (transforming growth factor, beta 3)
- tnnt2c (troponin T2c, cardiac)
- tnnt3a (troponin T type 3a (skeletal, fast))
- tpm4a (tropomyosin 4a)
- unc45b (unc-45 myosin chaperone B)
- vclb (vinculin b)
- wls (Wnt ligand secretion mediator)
- wnt5b (wingless-type MMTV integration site family, member 5b)
- yap1 (Yes1 associated transcriptional regulator)
- ybx1 (Y box binding protein 1)
- zbtb16a (zinc finger and BTB domain containing 16a)
- zeb1b (zinc finger E-box binding homeobox 1b)
